Curated gene-disease associations, DisGeNET
Organism: Homo sapiens

Osteolysis, Hereditary, Of Carpal Bones With Or Without Nephropathy: MAFB
Osteoma cutis: GNAS
Osteopathia striata cranial sclerosis: AMER1
Osteopetrosis - intermediate type: CLCN7, PLEKHM1, TCIRG1
Osteopetrosis Autosomal Dominant Type 2: CLCN7, TNFSF11, FERMT3
Osteopetrosis and infantile neuroaxonal dystrophy: OSTM1
Osteopetrosis, Autosomal Recessive 1: TCIRG1
Osteopetrosis, Autosomal Recessive 4: CLCN7
Osteopetrosis, Autosomal Recessive 5: OSTM1
Osteopetrosis, Autosomal Recessive 6: PLEKHM1, CLCN7, TCIRG1
Osteopetrosis, Autosomal Recessive 7: TNFRSF11A
Osteopetrosis, mild autosomal recessive form: TNFSF11
Osteopoikilosis (disorder): LEMD3
Osteopoikilosis, Isolated: LEMD3
Osteoporosis with pseudoglioma: LRP5
Osteosclerosis: LTBP3, TBCE
Other primary thrombocytopenia: MYH9
Otitis Media: A2ML1, RSPH4A
Otitis Media with Effusion: RSPH4A
Oto-Palato-digital syndrome type 1: FLNA, OFD1
Otocephaly: PRRX1, OTX2
Otodental Dysplasia: FGF3
Otofaciocervical Syndrome: EYA1, PAX1
Otospondylomegaepiphyseal dysplasia: COL11A2, COL2A1
Ovalocytosis, Malaysian-Melanesian-Filipino Type: SLC4A1
Ovarian Diseases: CGA, CYP19A1
Ovarian Dysgenesis 2: BMP15
Ovarian Germ Cell Tumor: KIT
Ovarian Granulosa Cell Tumor: GNAI2, FOXL2
Ovarian Hyperstimulation Syndrome: FSHR
Ovarian Hyperstimulation Syndrome, Familial Gestational Spontaneous: FSHR
Ovarian adenocarcinoma: INHBA
Ovarian clear cell carcinoma: ARID1A, PPP2R1A, STK3
Ovarian dysgenesis: BMP15
Overdose of cocaine: GRIK1
Overgrowth: SUZ12
Overweight: LEPR
Ovotesticular Disorders of Sex Development: SRY, SOX9, NR5A1
Oxyphilic Adenoma: KRT7, PVALB
PACHYONYCHIA CONGENITA 3: KRT6A
